Organism: Mus musculus
Source: miEAA, GO Annotations indirect mature

microRNAs (174):
mmu-let-7b-5p mmu-miR-105 mmu-miR-106a-5p mmu-miR-10a-5p mmu-miR-10b-5p mmu-miR-1198-5p mmu-miR-122-5p mmu-miR-124-3p mmu-miR-124-5p mmu-miR-1264-3p mmu-miR-126a-5p mmu-miR-129-1-3p mmu-miR-129-2-3p mmu-miR-129-5p mmu-miR-132-3p mmu-miR-133a-3p mmu-miR-134-5p mmu-miR-135a-5p mmu-miR-136-5p mmu-miR-138-5p mmu-miR-139-5p mmu-miR-146a-3p mmu-miR-146a-5p mmu-miR-146b-5p mmu-miR-149-5p
mmu-miR-150-5p mmu-miR-155-5p mmu-miR-15a-5p mmu-miR-16-5p mmu-miR-17-5p mmu-miR-181a-5p mmu-miR-181b-5p mmu-miR-181c-5p mmu-miR-181d-5p mmu-miR-182-3p mmu-miR-182-5p mmu-miR-186-5p mmu-miR-1896 mmu-miR-190a-5p mmu-miR-1912-3p mmu-miR-1929-5p mmu-miR-1943-5p mmu-miR-1958 mmu-miR-199b-3p mmu-miR-19b-3p mmu-miR-1a-3p mmu-miR-200b-3p mmu-miR-200c-3p mmu-miR-203-3p mmu-miR-206-3p
mmu-miR-20a-5p mmu-miR-210-3p mmu-miR-212-3p mmu-miR-2183 mmu-miR-219a-5p mmu-miR-21a-5p mmu-miR-223-3p mmu-miR-23b-3p mmu-miR-24-3p mmu-miR-26a-5p mmu-miR-290a-5p mmu-miR-291a-3p mmu-miR-292a-5p mmu-miR-294-3p mmu-miR-294-5p mmu-miR-295-3p mmu-miR-295-5p mmu-miR-297a-5p mmu-miR-297b-3p mmu-miR-297b-5p mmu-miR-297c-5p mmu-miR-29b-3p mmu-miR-301b-3p mmu-miR-302a-3p mmu-miR-302b-3p
mmu-miR-302d-3p mmu-miR-3064-5p mmu-miR-3065-5p mmu-miR-3067-5p mmu-miR-3085-3p mmu-miR-30e-5p mmu-miR-31-5p mmu-miR-3109-3p mmu-miR-324-3p mmu-miR-329-3p mmu-miR-337-3p mmu-miR-339-5p mmu-miR-340-5p mmu-miR-344d-3p mmu-miR-344e-3p mmu-miR-34a-3p mmu-miR-34a-5p mmu-miR-34b-3p mmu-miR-34b-5p mmu-miR-34c-5p mmu-miR-3572-3p mmu-miR-362-3p mmu-miR-362-5p mmu-miR-369-3p mmu-miR-374b-5p
mmu-miR-376c-3p mmu-miR-377-3p mmu-miR-380-3p mmu-miR-3963 mmu-miR-3966 mmu-miR-409-3p mmu-miR-410-3p mmu-miR-425-5p mmu-miR-451a mmu-miR-455-5p mmu-miR-466a-3p mmu-miR-466d-3p mmu-miR-466d-5p mmu-miR-466e-3p mmu-miR-466f mmu-miR-466f-3p mmu-miR-466h-5p mmu-miR-466i-3p mmu-miR-466i-5p mmu-miR-466j mmu-miR-466k mmu-miR-466l-5p mmu-miR-466m-3p mmu-miR-466m-5p mmu-miR-466n-3p
mmu-miR-466n-5p mmu-miR-466o-3p mmu-miR-466q mmu-miR-467f mmu-miR-467g mmu-miR-471-3p mmu-miR-488-3p mmu-miR-494-3p mmu-miR-5098 mmu-miR-5108 mmu-miR-5119 mmu-miR-5125 mmu-miR-5127 mmu-miR-532-3p mmu-miR-541-5p mmu-miR-544-3p mmu-miR-598-3p mmu-miR-665-3p mmu-miR-669a-3-3p mmu-miR-669a-3p mmu-miR-669c-3p mmu-miR-669f-3p mmu-miR-669m-5p mmu-miR-669o-3p mmu-miR-671-3p
mmu-miR-672-3p mmu-miR-687 mmu-miR-690 mmu-miR-6927-3p mmu-miR-694 mmu-miR-6945-3p mmu-miR-6951-5p mmu-miR-7013-3p mmu-miR-7026-5p mmu-miR-7035-3p mmu-miR-7042-3p mmu-miR-706 mmu-miR-709 mmu-miR-7217-5p mmu-miR-7233-3p mmu-miR-743a-3p mmu-miR-743b-3p mmu-miR-758-3p mmu-miR-7648-5p mmu-miR-767 mmu-miR-770-5p mmu-miR-7a-5p mmu-miR-7b-5p mmu-miR-9-5p

microRNA set: negative regulation of neuron differentiation (GO:0045665)
